Organism: Homo sapiens
Source: Alliance of Genome Resources disease annotations
Evidence codes: IAGP association of genotype and phenotype

Associated genes (1):
- GFI1B (growth factor independent 1B transcriptional repressor): implicated, IAGP

Disease: platelet-type bleeding disorder 17
A blood platelet disease characterized by autosomal dominant inheritance of increased bleeding tendency, gray platelets, thrombocytopenia, thrombasthenia, abnormal megakaryocytes, decreased or absent alpha-granules in platelets, and myelofibrosis that has material basis in heterozygous mutation in the GFI1B gene on chromosome 9q34.
Identifier: DOID:0111049
Synonyms: BDPLT17; GFI1B-RELATED CONDITION; hereditary thrombasthenia-thrombocytopenia
Parent terms: is a autosomal dominant disease; is a thrombocytopenia; is a blood platelet disease; is a Inherited Blood Coagulation Disease
